Organism: Arabidopsis thaliana
Source: Gene Ontology annotations
Aspect: biological process
Evidence codes: IBA biological aspect of ancestor; IEA electronic annotation; IEP expression pattern; IGI genetic interaction; IMP mutant phenotype

Genes annotated directly (19):
- BRG3 (SBP (S-ribonuclease binding protein) family protein): acts upstream of or within, IMP PMID:20921156 | involved in, IBA; IEA
- AT3G44190 (FAD/NAD(P)-binding oxidoreductase family protein): involved in, IEA
- LCB2 (long chain base2): involved in, IMP PMID:21534970
- AT3G27090: involved in, IGI with AT5G42050 PMID:34618053
- XND1 (xylem NAC domain 1): acts upstream of or within, IMP PMID:18069942
- XBAT35 (uncharacterized protein): acts upstream of or within, IMP PMID:28951488
- PDIL1-1 (PDI-like 1-1): acts upstream of or within, IMP PMID:18676877
- LCB1 (long-chain base1): involved in, IMP PMID:18059378
- ACD5 (Diacylglycerol kinase family protein): acts upstream of or within, IMP PMID:14563678 | involved in, IEA
- BRG2 (zinc ion binding protein): acts upstream of or within, IMP PMID:20921156 | involved in, IBA; IEA
- UND (Eukaryotic aspartyl protease family protein): acts upstream of or within, IMP PMID:21673079
- SYCO ARATH (Cysteinyl-tRNA synthetase, class Ia family protein): acts upstream of or within, IMP PMID:21135240
- AT5G22140 (FAD/NAD(P)-binding oxidoreductase family protein): involved in, IEA
- CPK1 (calcium dependent protein kinase 1): acts upstream of or within, IGI with NAC6 PMID:32111670; IMP PMID:32111670
- BRG1 (SBP (S-ribonuclease binding protein) family protein): acts upstream of or within, IMP PMID:20921156 | involved in, IBA
- EFS (histone-lysine N-methyltransferase): acts upstream of or within, IGI with ACD11 PMID:20949080
- AO1: involved in, IEP PMID:9681017
- AT5G42050: involved in, IGI with AT3G27090 PMID:34618053
- ACD2: acts upstream of or within, IMP PMID:16387834

Genes annotated directly: involved in, IBA (5):
- AT3G19515 (apoptosis inhibitor)
- AT1G23935 (apoptosis inhibitory protein)
- AT2G34040 (Apoptosis inhibitory protein 5 (API5))
- AT2G12290 (uncharacterized protein)
- RING (SBP (S-ribonuclease binding protein) family protein)

Further genes annotated to more specific terms (65):
AT1G64460, AT5G61910, AT4G22305, MKP2, XLG2, RIN3, DAD1, MC2, GRI, SOBER1, MYB65, AT1G72890, AT1G67950, PUB13, AT1G72940, AT4G34180, BPA1, AT1G64300, RIN13, NAC6, CPSF30, PBA1, AT1G47370, CRT1, MC1,
BON1, RING1, NAC074, DAD2, RIN2, NUDT7, PBS3, MC4, RIN4, MC5, RBOHD, AT1G72840, MYB33, BAG6, ATE2F2, AGC2-1, LOL1, LSD1, AT1G72860, BI1, ACA11, FZL, CEJ1, BON3, BON2,
SOBIR1, AT1G72220, RBOH F, AT4G17720, AT1G12290, AT3G54360, NAC101, AT3G24100, VAD1, GILP, AT3G23450, AT3G06610, MYB101, ACA4, GRL

GO term: regulation of programmed cell death
Any process that modulates the frequency, rate or extent of programmed cell death, cell death resulting from activation of endogenous cellular processes.
Identifier: GO:0043067
Parent terms: is a regulation of cellular process
Regulates: regulates programmed cell death
Child terms with annotated genes: regulation of plant-type hypersensitive response (28); regulation of apoptotic process (3); positive regulation of programmed cell death (33); negative regulation of programmed cell death (30)
